# mesonephros development

Organism: Rattus norvegicus
Source: Gene Ontology annotations
Aspect: biological process
Evidence codes: IEA electronic annotation; ISO sequence orthology; ISS sequence or structural similarity

The process whose specific outcome is the progression of the mesonephros over time, from its formation to the mature structure. In mammals, the mesonephros is the second of the three embryonic kidneys to be established and exists only transiently. In lower vertebrates such as fish and amphibia, the mesonephros will form the mature kidney.

Genes annotated directly (9):
- Wnt4 (Wnt family member 4): involved in, ISO
- Pax8 (paired box 8): involved in, ISS; IEA; ISO
- Pax2 (paired box 2): acts upstream of or within, ISO | involved in, ISO
- Osr1 (odd-skipped related transcription factor 1): involved in, ISS; ISO
- Osr2 (odd-skipped related transcription factor 2): involved in, ISS; ISO
- Bmp4 (bone morphogenetic protein 4): involved in, ISS; ISO
- Gata3 (GATA binding protein 3): acts upstream of or within, ISO
- Zbtb16 (zinc finger and BTB domain containing 16): involved in, ISS; IEA
- Wt1 (WT1 transcription factor): acts upstream of or within, ISO

Genes annotated directly: involved in, IEA; ISO (5):
Bmp7, Ren, Fgf8, Fgf10, Lhx1

Further genes annotated to more specific terms (94):
Adamts16, Agt, Arg2, Bcl2, Bdnf, Bmp2, Bmper, Calb1, Cat, Cd44, Cer1, Cited1, Crlf1, Ctnnb1, Ctnnbip1, Dchs1, Dchs2, Dlg1, Dspp, Epcam, Eya1, Fat4, Fgf1, Fgf2, Fgfr1,
Fgfr2, Fmn1, Foxc1, Foxc2, Foxd1, Foxj1, Gdf11, Gdnf, Gli3, Gpc3, Greb1l, Grem1, Gzf1, Hes1, Hey1, Hnf1b, Hoxa11, Hoxd11, Hs2st1, Hs3st3a1, Hs3st3b1, Ilk, Kif26b, Lama5, Lzts2,
Mir216a, Mir216b, Mir217, Myc, Nog, Npnt, Pbx1, Pgf, Pkd1, Pspn, Ptch1, Rara, Rarb, Ret, Robo2, Sall1, Sdc1, Sdc4, Sfrp1, Shh, Sim1, Six1, Slit2, Smad1, Smad2,
Smad3, Smad4, Smad5, Smad6, Smad7, Smad9, Sox9, Spry1, Tacstd2, Tcf21, Tgfb1, Timeless, Tmem59l, Tshz3, Vcan, Wnt1, Wnt11, Wnt6, Wnt9b

Identifier: GO:0001823
Synonyms: Wolffian body development
Parent terms: is a kidney development
Child terms with annotated genes: mesonephric epithelium development (104)
